larval RP5 motor neuron
Drosophila melanogaster, Alliance of Genome Resources curated wild-type expression

Most anteriorly located larval RP motor neuron, developing from neuroblast NB3-1 (Schmid et al., 1999). It innervates all ventral longitudinal (VL) and ventral oblique (VO) muscles except for VO3 and VO6 (muscles 6, 7, 12-16 and 30) in abdominal segments and all ventral longitudinal muscles (VL1-4; muscles 6, 7 ,12 and 13) in thoracic segments (Schmid et al., 1999, Mauss et al., 2009).

Identifier: FBbt:00001457
Synonyms: larval vCE neuron; larval ventral common exciter; MNSNb/d-Is; RP5 neuron
Parent terms: is a RP neuron; is a lineage NB3-1 primary motor neuron; is a type Is motor neuron; is a larval internal muscle motor neuron
Child terms with annotated genes: larval A1-7-innervating RP5 motor neuron (3)

Genes expressed here (11):
- kay (kayak): (larval stage, immunohistochemistry) PMID:12969508
- kek6 (kekkon 6): (third instar larval stage, in situ reporter) PMID:28846707
- tup (tailup): (embryonic stage 16, immunohistochemistry) PMID:22219354; (embryonic stage 16, in situ reporter) PMID:9892357
- dpr10 (defective proboscis extension response 10): (wandering third instar larval stage, in situ reporter) PMID:36271407
- futsch (futsch): (larval stage, in situ reporter) PMID:12969508
- ct (cut): (embryonic stage 16, immunohistochemistry) PMID:22219354
- Jra (Jun-related antigen): (larval stage, immunohistochemistry) PMID:12969508
- exex (extra-extra): (embryonic stage 16, immunohistochemistry) PMID:22219354
- side-VIII (sidestep VIII): (embryonic stage 16, RNA in situ) PMID:28829740
- Lim3 (Lim3): (embryonic stage 17, in situ reporter) PMID:9729493; (embryonic stage 16, in situ reporter) PMID:9892357
- caps (capricious): (embryonic stage, in situ reporter) PMID:9641918; (embryonic stage, RNA in situ) PMID:9641918

Further genes annotated to more specific terms (1):
trol
